Gene list: SMARCD3
Species: Homo sapiens
Database: Enrichr library BioPlex 2017
Set type: proteins that physically interact with the named protein or belong to its complex
Resource: http://bioplex.hms.harvard.edu/

Genes (10):
BCL7A, BCL7C, DPF2, DPF3, NUP50, RELB, SMARCC2, SMARCD1, SMARCE1, SS18
